# CAMK2B (calcium/calmodulin dependent protein kinase II beta)

Organism: Homo sapiens
Source: PTMsigDB
Category: kinase substrate sites curated by PhosphoSitePlus

Substrates and sites (7):
- CAMK2G (calcium/calmodulin dependent protein kinase II gamma): T287
- PRKAA1 (protein kinase AMP-activated catalytic subunit alpha 1): T183
- STMN1 (stathmin 1): S16
- OCLN (occludin): S471
- DLGAP1 (DLG associated protein 1): S393; S349
- RETREG1 (reticulophagy regulator 1): S151
- ITGB1 (integrin subunit beta 1): T789; T788
